Organism: Homo sapiens
Source: ChEA3 tissue library, fibroblast
Content: genes co-expressed with the factor in samples of this tissue

Co-expressed genes (300):
RP11-448K10.1, RP11-344G13.2, SAP18P2, UBE3AP2, ST13P13, FAM120A2P, C19orf67, TBC1D10C, HMGCS2, SH3GL1P2, AC026271.5, KLRC4, PLPPR1, RERGL, ANKRD20A18P, RAD21L1, UBE2HP1, RP11-345F18.1, PHYHIPL, OSTN, MTND4P14, NRBF2P3, SELENOWP1, ZBBX, ABCB5,
AC009120.8, RASGEF1B, MTND5P12, RP11-289I10.2, ENPP5, UBIAD1, CYP51A1P2, SAXO1, TPD52L1, ABC13-47656900H15.1, MORN5, PGAM2, SCUBE2, RP11-269G24.8, ACTBP1, FHP1, RP11-129B9.1, SLCO6A1, ANGPT4, SERPINI1, RPL23A, OAZ3, IL32, GNL3, RP11-193H5.8,
NEK8, RINL, RP11-328C8.2, TRIM9, RPL21, CHST8, RPL3, CSKMT, PVALB, CCDC190, RP11-307N16.7, PLEKHN1, NPM1P14, CCDC17, RP11-1223D19.2, TMEM238, FSD2, TMEM100, RAB3A, MORN4, RP11-386M24.4, TAF1D, ATP1B1, LNP1, ATP6V1G2,
MGARP, ITM2A, PLEKHB1, CD200R1, IGLV5-45, MTND1P6, RP11-701H24.9, TRO, HS6ST3, GPR19, RP11-632K21.7, ACTR3BP2, MESP2, SNX10, C12orf42, TMEM45B, METTL8, CDC42P6, TRIM53BP, EIF4A2, PDCD5P1, CCND3P1, MTND5P2, SPMIP7, TXLNB,
CNTNAP3, OR51B2, STAT4, APC2, COX6A1, TRIML1, VN1R70P, SCGB1D2, RBMX, MYOM2, TCEAL5, RP11-296C13.1, PUS1, RP11-307L3.2, AMBN, ABCB11, ADAM21, CICP22, ATP5PF, C19orf48P, SPAG6, ABCD2, INTS4P2, ACTBP8, MEP1A,
RHAG, WBP1, SGO1, NOP56, FBXL21P, BEX5, RPL17, BEX2, UST, SELENOW, CACNB4, PHB2, KRT36, MC4R, DLGAP2, COX7A2, MDH1, FAM13C, ANGPTL1, SAMD13, KLRC3, HPCAL4, ANGPTL5, CLEC19A, TAFA2,
RP11-728D14.6, FAUP1, FAM234B, NOP58, RP11-80F22.8, NAP1L2, SNHG32, OR11J5P, RAPGEF5, SMIM30, ATP1B2, SERPINA5, GPD1L, RP11-1166P10.6, STAC2, LNX1, RP11-605P22.1, FAM197Y6, VN2R10P, NLRP13, SLC31A2, MB, HMGN1P20, CCL8, RP11-30L15.4,
LYZL4, TCEAL6, VN1R8P, RLN2, OR52P1, LRRC39, PCDHA14, AMMECR1LP1, NLRP9P1, PIK3C2G, VENTXP3, RP11-529P9.1, RP1-69B13.2, TMEM202, SYT9, RP11-68D16.1, SACK1A, RPL23AP56, MUC22, ANKRD62P1, AKR1C3, ABCC8, OR8B9P, RP11-368M16.10, SERF1AP1,
RP11-211N8.6, ATP5F1A, CSF2RBP1, AC009487.6, TMEM253, H3P41, RP11-40H19.1, MPP2, GIMAP3P, AF131216.1, PDE6H, RP11-80F22.16, OR5H6, RP11-96C23.12, PGAM1P13, TMEM207, MRPS18CP4, OR1E3, CCDC162P, DPPA5P1, RP1-73A14.2, COX6C, NCSTNP1, OR13D1, FFAR3,
ZNF847P, SOX5P1, RP11-20E23.1, RP11-169D4.3, CTD-2593A12.2, FXYD6P2, NMNAT1P1, MTCO1P54, TRBV5-7, SOX4, HMGB3P27, RP11-436P7.1, RAB28P4, VN1R74P, NOS2P1, RP11-169K19.1, AC007322.1, GJA8, RP11-652G5.1, RP11-204E4.4, RP11-269M20.2, RP11-536C10.17, HMGB3P16, ZDHHC20P2, RPS28P8,
IGHVIII-76-1, TRIM51DP, RARRES2P6, OR11G2, RP11-928F19.3, AC073091.2, RP11-632K21.6, IGHVIII-26-1, PRAMEF32P, OR2U1P, RP11-134L4.2, AC005794.1, RP11-43A1.1, PRAMEF29P, IGHV3-79, RP5-874C20.6, IGHV3-63, DDX39AP1, CDY15P, OR52K1, IFNA14, OR8A1, RP11-588F10.1, OR4B2P, PRY,
IGHVII-74-1, RP11-179H18.8, PRY2, RP11-511P7.4, KRTAP3-4P, RP11-553L6.3, CD1A, TBC1D3P3, RP11-520H14.1, IFTAP, AC144838.3, RP11-75N20.2, RP1-139D8.6, LEUTX, RNASEH1P2, CTD-2117L12.3, AC005033.6, RP11-308N19.5, FAM25EP, PYDC1, WFDC10A, SLC47A1P1, TAAR7P, WFDC9, AC092162.2

Transcription factor: ZNF385B (zinc finger protein 385B)
